regulation of mitochondrial translation
Homo sapiens, Gene Ontology annotations

Any process that modulates the frequency, rate or extent of the chemical reactions and pathways resulting in the formation of proteins by the translation of mRNA in a mitochondrion.

Identifier: GO:0070129
Synonyms: regulation of mitochondrial protein anabolism; regulation of mitochondrial protein biosynthesis; regulation of mitochondrial protein formation; regulation of mitochondrial protein synthesis
Parent terms: is a regulation of translation; is a regulation of mitochondrial gene expression
Regulates: regulates mitochondrial translation
Child terms with annotated genes: negative regulation of mitochondrial translation (1); positive regulation of mitochondrial translation (15)
Aspect: biological process
Evidence codes: IBA biological aspect of ancestor; IEA electronic annotation; IMP mutant phenotype

Genes annotated directly (7):
- ALKBH1 (alkB homolog 1, histone H2A dioxygenase): involved in, IMP PMID:27497299
- LRPPRC (leucine rich pentatricopeptide repeat containing): involved in, IBA
- MTG1 (mitochondrial ribosome associated GTPase 1): involved in, IMP PMID:23396448
- MTG2 (mitochondrial ribosome associated GTPase 2): involved in, IMP PMID:23396448
- NSUN3 (NOP2/Sun RNA methyltransferase 3): involved in, IMP PMID:27356879; IMP PMID:27497299
- SHMT2 (serine hydroxymethyltransferase 2): involved in, IMP PMID:29364879; IMP PMID:29452640; IEA
- TACO1 (translational activator of cytochrome c oxidase I): involved in, IEA

Further genes annotated to more specific terms (15):
C1QBP, COA3, DDX3X, FASTKD3, MALSU1, METTL8, MIEF1, MPV17L2, NFAT5, RMND1, RPUSD3, RPUSD4, SLC6A6, TRUB2, UQCC2
